# ZBTB24 (zinc finger and BTB domain containing 24)

Organism: Homo sapiens
Source: ChEA3 tissue library, heart
Content: genes co-expressed with the factor in samples of this tissue

Co-expressed genes (300):
WDR43, XRN2, PWWP2A, ATMIN, DDX52, SLC30A6, PRKCI, TOPORS, ZFYVE9, WAPL, BAG4, HAUS6, SLC35B4, SLX4IP, TMED8, ZSCAN29, ICE1, LARS1, TMX1, VPS4B, ZNF623, SDAD1, C1GALT1, ZNF616, SELENOI,
DDX31, TNKS, TTC17, PHF20, PDZD8, NUP153, AHCTF1, TOPBP1, BAG5, TAF1B, DDX20, RPGRIP1L, UTP20, AASDH, SUV39H2, WDR75, SRPK1, TMEM184C, MEX3C, TCF20, ZNF195, ENAH, MTMR2, KIAA0753, SMARCAD1,
ZMYM1, TLK2, AGFG1, BAZ1B, CLTC, NOC3L, GMCL1, ERI1, NUP205, CWC22, GTF2H3, SLC71A1, VMA21, PPAT, SKIL, MAN1A2, NUP50, ZNF281, GFPT1, AGO1, S100PBP, ZNF35, TLK1, ZBTB6, TPP2,
PHAX, CSTF1, CHD1L, WDCP, NCBP1, ZW10, XRCC5, INTS2, ALG6, REST, PIK3C3, MED1, NLN, GEN1, UTP14C, NDC1, PRPF40A, NAA35, DDX55, SOCS4, WWC2, DHX8, ZNHIT6, RBM27, LRP6,
PPP4R3A, HMGXB4, SENP5, ZBTB33, PELI2, ZSCAN12, DBR1, BLTP3B, SEC24A, NBN, DDX18, CKAP5, RCN2, MSL2, EXOSC3, TMEM39A, CHD8, VEZT, MSH3, LDAH, BPNT2, WDR35, POFUT3, HLCS, LIN54,
CCDC77, PGBD1, ZBED4, TGFBR1, IARS1, ZNF669, GXYLT1, BLOC1S5, SUDS3, APAF1, ABHD17B, PTPN14, NUP155, YES1, CYFIP1, RNGTT, RBBP9, IPO5, TTC3, PALS1, RFX7, WDR5B, WDR19, ZNF207, KLHL9,
ZKSCAN5, ICE2, ZNF473, CSE1L, RBM12, RARS1, TRMT11, SACM1L, ARHGAP32, USP7, ZNF391, RNF170, ADAT2, CCDC6, SOAT1, DCAF13, LIN7C, ZRANB3, PIK3R4, USP32, MEIOC, TRIM37, PRR14L, UGGT1, RAD54B,
UBXN7, JADE3, CNOT9, FMNL2, TAF5, SCYL3, ZMYND8, SRBD1, TAF2, DCAF17, COA7, FLVCR1, SMC6, CD2AP, CLINT1, ZNF215, GGCX, ZNF451, ZNF836, VANGL1, SRPK2, AP3B1, ZFP62, PRRC1, MAK16,
SLC37A3, GPD2, EXOC5, TCF12, ZNF134, RRP1B, MAP3K7, URI1, ANGEL2, ACACA, UMPS, SRFBP1, BTBD7, ANAPC1, ZIK1, ARID4B, POLR3C, TMEM33, SPRED1, FANCB, NUP160, POLR2D, E2F3, URB2, RASSF8,
LPIN2, TSR1, TAF4B, ADAM10, DNAJC16, TNKS2, PAXIP1, FBXO45, GDI2, VHL, ZNF518B, ESCO1, MIS12, RPS6KC1, ARID2, SMC3, ZBTB34, PRDM10, USP9X, TMTC3, PALS2, MSH6, NOL8, SMAD2, CCDC15,
ZGRF1, MIS18BP1, CPSF3, SNX5, MTMR7, PTBP3, SEC23IP, ZNF507, CNOT7, THUMPD1, DHX40, RAD18, GPALPP1, IREB2, CCDC138, TIPIN, OTUD3, MAN2A1, CAPRIN1, TNPO1, ZNF92, NIP7, GMPS, PDCL, ZMYM4,
FBXO28, MCM8, ZSCAN25, HEATR6, ZNF749, RNF168, PPIL4, NPM1, TASP1, OXSR1, SSR1, PDCD11, C5, CACUL1, ARL6IP1, SETD2, CLCN5, CHEK1, CEP162, LRRC8D, BBX, TTC27, DNA2, MRPL3, NUP58
